Organism: Mus musculus
Source: miEAA, miRWalk Diseases mature

microRNAs (1):
mmu-miR-122-5p

microRNA set: Metabolic Diseases
